# Lymphopenia

Organism: Homo sapiens
Source: Harmonizome dataset CTD Gene-Disease Associations
Set type: disease
Association: gene-disease associations by manual literature curation
Measurement: association by literature curation

A leukopenia that is the condition of having an abnormally low level of lymphocytes in the blood. (Human Disease Ontology, DOID_614)

Genes (123):
- IL1B (interleukin 1 beta)
- IL7 (interleukin 7)
- CASP3 (caspase 3)
- ABCB1 (ATP binding cassette subfamily B member 1)
- TP53 (tumor protein p53)
- CDKN1A (cyclin dependent kinase inhibitor 1A)
- CASP7 (caspase 7)
- CASP9 (caspase 9)
- RB1 (RB transcriptional corepressor 1)
- CLU (clusterin)
- BCL2 (BCL2 apoptosis regulator)
- CXCL8 (C-X-C motif chemokine ligand 8)
- STAT3 (signal transducer and activator of transcription 3)
- TNF (tumor necrosis factor)
- INSIG1 (insulin induced gene 1)
- IL12B (interleukin 12B)
- IL4 (interleukin 4)
- VEGFA (vascular endothelial growth factor A)
- JUN (Jun proto-oncogene, AP-1 transcription factor subunit)
- WEE1 (WEE1 G2 checkpoint kinase)
- BCL2L1 (BCL2 like 1)
- NDUFA5 (NADH:ubiquinone oxidoreductase subunit A5)
- BIRC5 (baculoviral IAP repeat containing 5)
- GSTP1 (glutathione S-transferase pi 1)
- ABCC2 (ATP binding cassette subfamily C member 2)
- MAP2K1 (mitogen-activated protein kinase kinase 1)
- MSMO1 (methylsterol monooxygenase 1)
- GSTM1 (glutathione S-transferase mu 1)
- CYP2F1 (cytochrome P450 family 2 subfamily F member 1)
- GJA1 (gap junction protein alpha 1)
- SERPINE1 (serpin family E member 1)
- TPM1 (tropomyosin 1)
- SRGN (serglycin)
- XIAP (X-linked inhibitor of apoptosis)
- FDFT1 (farnesyl-diphosphate farnesyltransferase 1)
- CASP2 (caspase 2)
- IL6 (interleukin 6)
- CCND1 (cyclin D1)
- BCL2L11 (BCL2 like 11)
- PSAP (prosaposin)
- TEK (TEK receptor tyrosine kinase)
- ADH1A (alcohol dehydrogenase 1A (class I), alpha polypeptide)
- CCND3 (cyclin D3)
- RDH5 (retinol dehydrogenase 5)
- NDUFB7 (NADH:ubiquinone oxidoreductase subunit B7)
- COX4I1 (cytochrome c oxidase subunit 4I1)
- ATF5 (activating transcription factor 5)
- NFIB (nuclear factor I B)
- CDK1 (cyclin dependent kinase 1)
- F3 (coagulation factor III, tissue factor)
- CXCR4 (C-X-C motif chemokine receptor 4)
- AKT1 (AKT serine/threonine kinase 1)
- MYC (MYC proto-oncogene, bHLH transcription factor)
- CXCL1 (C-X-C motif chemokine ligand 1)
- AOX1 (aldehyde oxidase 1)
- VWF (von Willebrand factor)
- CYP7A1 (cytochrome P450 family 7 subfamily A member 1)
- CCL2 (C-C motif chemokine ligand 2)
- ABCC6 (ATP binding cassette subfamily C member 6)
- GADD45A (growth arrest and DNA damage inducible alpha)
- CDKN1B (cyclin dependent kinase inhibitor 1B)
- SULT2A1 (sulfotransferase family 2A member 1)
- ONECUT1 (one cut homeobox 1)
- CCNB1 (cyclin B1)
- IGFBP3 (insulin like growth factor binding protein 3)
- MT2A (metallothionein 2A)
- BIRC3 (baculoviral IAP repeat containing 3)
- RBP1 (retinol binding protein 1)
- HADH (hydroxyacyl-CoA dehydrogenase)
- SATB1 (SATB homeobox 1)
- TNFRSF1A (TNF receptor superfamily member 1A)
- MAPK3 (mitogen-activated protein kinase 3)
- CASP8 (caspase 8)
- CRKL (CRK like proto-oncogene, adaptor protein)
- NQO1 (NAD(P)H quinone dehydrogenase 1)
- PCNA (proliferating cell nuclear antigen)
- CDKN2B (cyclin dependent kinase inhibitor 2B)
- MAPK1 (mitogen-activated protein kinase 1)
- CDKN2A (cyclin dependent kinase inhibitor 2A)
- NDUFB2 (NADH:ubiquinone oxidoreductase subunit B2)
- NFKBIA (NFKB inhibitor alpha)
- CCNG2 (cyclin G2)
- CD36 (CD36 molecule (CD36 blood group))
- H2AX (H2A.X variant histone)
- SPINT2 (serine peptidase inhibitor, Kunitz type 2)
- PLK2 (polo like kinase 2)
- DIABLO (diablo IAP-binding mitochondrial protein)
- TOP2A (DNA topoisomerase II alpha)
- GSTA5 (glutathione S-transferase alpha 5)
- ABCC3 (ATP binding cassette subfamily C member 3)
- FGB (fibrinogen beta chain)
- ELOVL6 (ELOVL fatty acid elongase 6)
- CITED2 (Cbp/p300 interacting transactivator with ED-rich tail 2)
- VAMP8 (vesicle associated membrane protein 8)
- FXYD3 (FXYD domain containing ion transport regulator 3)
- FDPS (farnesyl diphosphate synthase)
- BAX (BCL2 associated X, apoptosis regulator)
- CDKN1C (cyclin dependent kinase inhibitor 1C)
- GRIN2B (glutamate ionotropic receptor NMDA type subunit 2B)
- ABCG2 (ATP binding cassette subfamily G member 2 (JR blood group))
- CASP4 (caspase 4)
- PDGFC (platelet derived growth factor C)
- FASN (fatty acid synthase)
- AQP3 (aquaporin 3 (Gill blood group))
- HSPA1A (heat shock protein family A (Hsp70) member 1A)
- AOC1 (amine oxidase copper containing 1)
- SOD2 (superoxide dismutase 2)
- CTH (cystathionine gamma-lyase)
- ABCB4 (ATP binding cassette subfamily B member 4)
- POR (cytochrome p450 oxidoreductase)
- EGFR (epidermal growth factor receptor)
- PFN2 (profilin 2)
- SQLE (squalene epoxidase)
- IRF1 (interferon regulatory factor 1)
- DLC1 (DLC1 Rho GTPase activating protein)
- LOX (lysyl oxidase)
- GADD45G (growth arrest and DNA damage inducible gamma)
- G6PC1 (glucose-6-phosphatase catalytic subunit 1)
- PRNP (prion protein (Kanno blood group))
- FCGR2A (Fc gamma receptor IIa)
- DSP (desmoplakin)
- ESR1 (estrogen receptor 1)
- MASP1 (MBL associated serine protease 1)

Link: http://ctdbase.org/detail.go?type=disease&acc=MESH:D008231
